# CDK18 (cyclin dependent kinase 18)

Organism: Homo sapiens
Source: KEA3, ARCHS4.coexp library
Content: genes co-expressed with the kinase across public RNA-seq samples

Co-expressed genes (300):
HIPK2, HDAC11, ERMN, ABCA2, ASPNAT, PRR18, CA11, TLE5, HHATL, RAB6B, IQSEC3, PRKCZ, RIMS3, PRRT2, DDN, ATP13A2, APLP1, SLC6A8, ITM2C, SNPH, TTBK1, PPP3R1, BCL2L2, EEF1A2, TMEM59L,
CARNS1, DUSP8, PKP4, SLC5A11, SCN1B, PACSIN1, EVI5L, INF2, ADGRL1, NYAP1, PLEKHB1, GFAP, RAPGEF5, SPTBN4, KCNA2, ADCY5, KLC2, CTIF, CALM3, AGAP2, HIP1R, STMN3, KIF5A, SPTBN2, GABBR1,
KIAA0513, B4GALNT4, ADORA1, ARHGAP23, MAPT, GNAO1, NXPH3, MPRIP, PALM, FAM168A, MOBP, CAMTA2, FAM163B, ZBTB47, LMTK1, DYNLL2, MAPK8IP1, SCN2B, ADGRB1, MAP1A, SCAMP5, PNMA8B, SMIM10L2A, TOM1L2, MGAT3,
CAMKK2, NFASC, ATP1A2, MYRF, LMTK3, PHLDB1, EFHD1, FBXO2, GRIN2C, CEND1, FGF1, LGI4, NPTX1, STX1B, RPH3A, JPH3, ATN1, LRRC4B, DIRAS1, CNTNAP4, DCTN1, RBFOX3, ATP2B3, SPTAN1, MAG,
SORT1, PKD1, CADM3, JPH4, GNG7, GPR37, KIFC2, NAPB, DNM1, SLC6A17, NRGN, LHPP, TUBB4A, GAS7, MTSS2, LRP3, CNTNAP1, DNAJB2, TMEM151B, GPRC5B, NDRG2, NKX6-2, PLXNB1, MEGF8, TPPP,
NCDN, CPLX1, PLEKHM2, TTYH2, MAPK8IP3, CAMK2A, MBP, SEPTIN8, IDS, ATP1A3, RAP1GAP, SYNGR1, ANKRD24, WNK2, SRCIN1, GDF1, CLSTN3, UNC13A, NRXN2, DGKZ, TMEM151A, UNC5A, SLC25A23, BSN, GIT1,
CBX7, TMEM235, BRSK1, ARHGEF4, B3GAT1, RBFOX1, IGSF8, PAQR6, KCNJ10, CERCAM, ADGRB2, ZC3H7B, PI4KA, DAB2IP, SEMA3B, IQSEC2, RUNDC3A, DAAM2, KCNJ4, KCNJ9, FBXO41, PPP2R2C, BRSK2, NSMF, PIANP,
SEPTIN5, FAIM2, SNAP91, BTBD2, RAB3A, ITPK1, MINK1, LGI3, HPCAL4, NGEF, APP, GDI1, CAMK2N1, TMEM278, PDZD4, PLXNB3, DLGAP3, DNAJC6, AK5, NACC2, AGAP3, SLC8A2, PLEKHH1, MOG, PPFIA3,
ATP2B2, STXBP1, NRBP2, MAPK8IP2, PITPNM3, HPCA, FMNL2, SLC17A7, ZCCHC24, TNK2, KCNQ2, GABRD, CHST1, CERS1, PIP5K1C, SYN2, PRKAR1B, RAPGEF4, SEPTIN4, TEF, ARF3, PPFIA4, CDC42BPB, ZER1, MAPRE3,
PHF24, KIF1C, SULT4A1, HCN2, KCNC3, PRKCG, SYN1, CRTC1, RGS11, RIMS4, PNCK, BOK, CPLX2, MAP3K10, DLG4, CNP, MTURN, CASKIN1, SBF1, TPRN, APBB1, SYP, ACAP3, PDXP, GJC2,
NCS1, KCNC1, HAPLN2, FA2H, ASPHD1, PSD, CAMK2B, PLP1, EPB41L1, THRA, RAPGEF3, FAM219A, CEP170B, MAP6D1, ABR, ZNF358, FBXL16, PRRT1, PACS2, VAMP2, NDRG4, KNDC1, MCF2L, AGAP1, FAM131B,
KIF1A, HRH3, SV2A, GRIN1, LYNX1, COBL, ARHGEF25, NLGN2, CLIP3, CLIP2, MGAT5B, CACNG7, MAP4, CADM4, KCNH3, ADAM11, KCNT1, TP53INP2, CLSTN1, DIRAS2, PTGDS, RAB11FIP4, PHYHIP, SLC4A3, SNCB
